Transcription factor: ZNF678 (zinc finger protein 678)
Species: Homo sapiens
Database: ChEA3 tissue library, pancreas
Content: genes co-expressed with the factor in samples of this tissue

Co-expressed genes (300):
ICE1, ZNF708, ZNF43, WDR17, CTAGE14P, ZNF91, ZNF721, ZNF676, PRDM5, ZNF737, STPG2, TRDMT1, ZNF728, ADH5P3, RP1-319M7.2, ZNF208, CTD-3018O17.6, RP4-814D15.1, HIGD1AP14, CTB-50E14.5, MSTN, DTWD2, RP13-346H10.2, RP5-1021I20.4, DICER1,
FCF1P5, MAPK6P2, RP5-837M10.1, RP11-430C7.2, PTTG1P1, ST13P16, SLC25A6P3, RP11-791G16.4, NIFKP2, RP11-225N10.3, RP11-47G4.1, PIGPP2, OR10AE1P, RP11-1082L8.1, CTD-2119L1.1, GPATCH11P1, PIGPP3, ZFRP1, OTULIN, RP11-953B20.2, RP11-182N22.7, RP11-341D18.6, SLC25A15P2, ZNF735, TMED11P,
CTB-88F18.2, YBX1P3, UBE2CP1, LARP1P1, RP11-361A23.2, SPHAR, PIK3C2A, RP11-32B5.2, CTD-2116N17.1, RP11-117N2.2, RP11-88E18.1, FAM220BP, RPL21P109, RP11-162I7.2, CCNT2, NPM1P32, RP11-57B24.2, RP11-317B3.2, RP11-203L2.3, RP11-58H15.3, RP11-101E19.8, RPL23AP78, RP11-293D9.2, ZNF736P6Y, RP5-1053E7.3,
RP11-10F11.2, RNASE8, KLHL2P1, RP11-760D2.4, CTD-2272G21.2, ZNF725P, FKBP4P6, RP3-472M2.2, RP5-933K21.2, FAM8A3P, BEND3P2, CHCHD3P3, ZNF736P5Y, SF3A3P1, HNRNPA1P66, RPL23AP50, ATP5PBP1, AC013429.4, AC092835.2, ACSM6, RP4-607J2.1, PRELID3BP10, RP11-175B9.3, IL2, ADH5P2,
CTB-1I21.2, SLC9C1, ZNF679, RPL21P129, RP11-665C16.1, METTL15P3, CNOT7P2, ELK2BP, RP11-629O4.1, RP11-58A17.2, RP11-56H16.1, RP11-813P10.2, RAP1AP, EEF1A1P5, RPL21P47, BTBD10P2, ST13P21, PDLIM1P1, AC002519.6, RP11-959F10.5, CLIC1P1, RP11-62E14.2, SPATA2P1, MAGOH2P, CTC-250P20.1,
RPL21P75, RP11-204C16.4, RP11-81H14.3, RP1-281H8.3, RP1-101G11.2, ST13P15, PDE7B, AL356289.1, CTD-2015H6.2, KRASP1, RP11-557F20.2, RP11-420A21.1, SLC2A3P4, RP11-372K20.1, RP11-214J9.1, POM121L14P, BNIP3P25, ENPP7P12, TPT1P14, SMARCE1P2, RP11-274J15.2, CTD-2122P11.1, RP11-760D2.13, RP11-177C12.4, IPO7P1,
RP4-792G4.3, BTBD10P1, RP11-569A2.2, AC027612.1, TLK1P1, ST13P13, RPL29P33, PCDHGC5, RPL21P110, YWHAZP7, CTAGE15, HNRNPA1P7, CTD-2571L23.9, DYM, RP11-136C24.1, SLC10A1, RPL23AP18, RGPD4, HERC2P10, ZNF479, TOMM20P1, RP11-112N19.1, RP3-509I19.1, CDC42P2, GLULP4,
RP11-365D23.4, ADGRE4P, RFX6, RPS4XP18, RPL21P106, RPS26P3, RP11-423F24.3, TTLL2, GDI2P1, HNRNPA1P57, RPL21P66, RPL7P45, RP11-536C10.12, RP11-11C20.1, ZNF461, GABRA6, ST13P10, PDSS2, VDAC2P1, BCLAF1P2, MTCYBP14, ZNF638, GAPDHP76, RP11-444J21.2, AC007318.5,
RP1-102G20.4, RAP1BP3, RP11-536C10.1, CROCCP5, CYCSP23, GRAMD4P7, RPS6P22, RP3-355L5.3, RPS27AP2, RP11-325E14.2, RP11-432B6.3, ZYG11B, EFCAB10, RALGAPA1, CDC42P5, PALM2AKAP2, RPL21P136, RP11-454P7.1, RP11-73B8.1, CTD-2244C20.1, RALGPS2, NPM1P27, ZNF805, NPM1P10, CCDC172,
RPL23AP73, CTD-2285G11.1, TTC23L, ST13P20, RP11-69M1.3, ZNF92, GGTLC2, EEF1A1P29, FTH1P20, HECTD1, ZNF484, XXBAC-B562F10.12, RP11-73M18.11, RP11-566K19.8, TAS1R1, RPL21P43, RP3-399J4.1, RPL23AP52, TFAMP1, ADAM7, RP11-19G24.1, ADH5P4, RBMXP1, RNF217, RP11-641A6.5,
RP11-340I6.6, TNPO1P3, RP3-347M6.2, POU4F2, NIFKP6, ZNF595, RPL21P71, RPL21P103, RP11-760D2.7, MTND2P32, KRT8P25, RP11-30L15.4, ASAH2, RP11-432N13.2, METTL15, RP11-355K23B.1, HNRNPCP10, RNF19A, H2BP1, THAP12P9, SINHCAFP1, RPL35P9, CHIC1, RP11-129H15.4, ST13P19,
HINT3, ZNF568, RP11-484L7.1, MTND1P32, GUF1, HSPD1P8, AC010412.1, AC022405.1, CYP4F60P, PDXDC2P, MIER3, RPL7P25, RP11-262D11.2, AC006445.7, CHCHD3P1, RP11-539G18.1, KLHL28, NFYAP1, RP11-9D8.1, AC073610.5, MCL1, RP11-10G15.4, AC002069.6, EGFEM1P, RPL7P58
